Organism: Arabidopsis thaliana
Source: Gene Ontology annotations
Aspect: biological process
Evidence codes: IMP mutant phenotype; TAS traceable author statement

Genes annotated directly (8):
- ABCG26 (ABC-2 type transporter family protein): involved in, IMP PMID:25415974
- ACOS5 (acyl-CoA synthetase 5): acts upstream of or within, IMP PMID:19218397; TAS PMID:19218397
- CYP703A2 (cytochrome P450, family 703, subfamily A, polypeptide 2): acts upstream of or within, IMP PMID:17496121; TAS PMID:17496121
- CYP704B1 (cytochrome P450, family 704, subfamily B, polypeptide 1): acts upstream of or within, IMP PMID:19700560
- DRL1: acts upstream of or within, IMP PMID:21193572
- LAP5 (Chalcone and stilbene synthase family protein): acts upstream of or within, IMP PMID:21193570
- LAP6 (Chalcone and stilbene synthase family protein): acts upstream of or within, IMP PMID:21193570
- TKPR2 (NAD(P)-binding Rossmann-fold superfamily protein): acts upstream of or within, IMP PMID:21193572

GO term: sporopollenin biosynthetic process
The chemical reactions and pathways resulting in the formation of sporopollenin, a primary constituent of the pollen exine layer.
Identifier: GO:0080110
Synonyms: sporopollenin biosynthesis
Parent terms: is a biosynthetic process; part of pollen exine formation
